# SM(d18:1/18:1(9Z))

Organism: Homo sapiens
Source: Harmonizome dataset HMDB Metabolites of Enzymes
Set type: metabolite
Association: protein-metabolite associations by manual literature curation
Measurement: association by literature curation

A sphingomyelin d18:1 in which the acyl group specified is 9Z-octadecenoyl. (Chemical Entities of Biological Interest Ontology, CHEBI_84487)

Genes (48):
- PLEKHA8P1 (pleckstrin homology domain containing A8 pseudogene 1)
- PIGX (phosphatidylinositol glycan anchor biosynthesis class X)
- PLEKHA8 (pleckstrin homology domain containing A8)
- PIGQ (phosphatidylinositol glycan anchor biosynthesis class Q)
- PIGK (phosphatidylinositol glycan anchor biosynthesis class K)
- GPAA1 (glycosylphosphatidylinositol anchor attachment 1)
- ENPP7 (ectonucleotide pyrophosphatase/phosphodiesterase 7)
- SAMD8 (sterile alpha motif domain containing 8)
- PIGS (phosphatidylinositol glycan anchor biosynthesis class S)
- SMPD3 (sphingomyelin phosphodiesterase 3)
- CD1B (CD1b molecule)
- CD1C (CD1c molecule)
- PIGY (phosphatidylinositol glycan anchor biosynthesis class Y)
- PIGO (phosphatidylinositol glycan anchor biosynthesis class O)
- GLTPD2 (glycolipid transfer protein domain containing 2)
- PIGA (phosphatidylinositol glycan anchor biosynthesis class A)
- SMPD4 (sphingomyelin phosphodiesterase 4)
- PIGN (phosphatidylinositol glycan anchor biosynthesis class N)
- B3GAT1 (beta-1,3-glucuronyltransferase 1)
- PIGT (phosphatidylinositol glycan anchor biosynthesis class T)
- CD1E (CD1e molecule)
- PIGC (phosphatidylinositol glycan anchor biosynthesis class C)
- PIGB (phosphatidylinositol glycan anchor biosynthesis class B)
- PIGM (phosphatidylinositol glycan anchor biosynthesis class M)
- B3GALT5 (beta-1,3-galactosyltransferase 5)
- GBA2 (glucosylceramidase beta 2)
- PIGH (phosphatidylinositol glycan anchor biosynthesis class H)
- PIGF (phosphatidylinositol glycan anchor biosynthesis class F)
- PLCD3 (phospholipase C delta 3)
- CPTP (ceramide-1-phosphate transfer protein)
- GM2A (ganglioside GM2 activator)
- PIGG (phosphatidylinositol glycan anchor biosynthesis class G (EMM blood group))
- PIGU (phosphatidylinositol glycan anchor biosynthesis class U)
- B3GNT5 (UDP-GlcNAc:betaGal beta-1,3-N-acetylglucosaminyltransferase 5)
- PIGW (phosphatidylinositol glycan anchor biosynthesis class W)
- PIGP (phosphatidylinositol glycan anchor biosynthesis class P)
- GBGT1 (globoside alpha-1,3-N-acetylgalactosaminyltransferase 1 (FORS blood group))
- GLTP (glycolipid transfer protein)
- PIGZ (phosphatidylinositol glycan anchor biosynthesis class Z (Gwada blood group))
- PSAP (prosaposin)
- PIGV (phosphatidylinositol glycan anchor biosynthesis class V)
- PIGL (phosphatidylinositol glycan anchor biosynthesis class L)
- SMPD2 (sphingomyelin phosphodiesterase 2)
- CD1D (CD1d molecule)
- CD1A (CD1a molecule)
- LBP (lipopolysaccharide binding protein)
- NPC2 (NPC intracellular cholesterol transporter 2)
- SMPD1 (sphingomyelin phosphodiesterase 1)

Link: http://www.hmdb.ca/metabolites/HMDB12101
